Organism: Homo sapiens
Source: MSigDB 2026.2.Hs, Human Phenotype Ontology

Members (7):
CDKN2B CDKN1B MAFA MEN1 CCND1 KCNJ11 VHL

Set: HP_PANCREATIC_ISLET_CELL_ADENOMA
Pancreatic islet cell adenoma. The presence of an adenoma of the pancreas with origin in a pancreatic B cell. [https://orcid.org/0000-0002-0736-9199]
Exact source: HP:0008261
